# sodium:potassium-exchanging ATPase complex (GO:0005890)

Organism: Homo sapiens
Source: miEAA, GO Annotations indirect mature

microRNAs (184):
hsa-let-7b-5p, hsa-miR-100-5p, hsa-miR-106a-5p, hsa-miR-106b-5p, hsa-miR-10a-5p, hsa-miR-1197, hsa-miR-122-5p, hsa-miR-1228-3p, hsa-miR-1234-3p, hsa-miR-1237-5p, hsa-miR-1250-5p, hsa-miR-1272, hsa-miR-128-3p, hsa-miR-1281, hsa-miR-1299, hsa-miR-1322, hsa-miR-148b-3p, hsa-miR-150-5p, hsa-miR-155-3p, hsa-miR-17-5p, hsa-miR-181a-2-3p, hsa-miR-186-3p, hsa-miR-186-5p, hsa-miR-18a-5p, hsa-miR-1911-3p,
hsa-miR-192-5p, hsa-miR-193b-3p, hsa-miR-196a-3p, hsa-miR-196a-5p, hsa-miR-197-3p, hsa-miR-20a-5p, hsa-miR-20b-5p, hsa-miR-2110, hsa-miR-218-5p, hsa-miR-23b-3p, hsa-miR-2467-3p, hsa-miR-25-5p, hsa-miR-26a-5p, hsa-miR-26b-5p, hsa-miR-27b-5p, hsa-miR-302a-3p, hsa-miR-302b-3p, hsa-miR-302c-3p, hsa-miR-302d-3p, hsa-miR-302e, hsa-miR-30d-5p, hsa-miR-3124-3p, hsa-miR-3155a, hsa-miR-3155b, hsa-miR-3160-5p,
hsa-miR-3171, hsa-miR-3178, hsa-miR-3179, hsa-miR-3180, hsa-miR-3180-3p, hsa-miR-3187-3p, hsa-miR-3196, hsa-miR-3199, hsa-miR-3202, hsa-miR-320a-3p, hsa-miR-323a-5p, hsa-miR-329-3p, hsa-miR-335-5p, hsa-miR-340-5p, hsa-miR-362-3p, hsa-miR-365a-5p, hsa-miR-365b-5p, hsa-miR-3665, hsa-miR-3682-5p, hsa-miR-3685, hsa-miR-372-3p, hsa-miR-373-3p, hsa-miR-379-3p, hsa-miR-384, hsa-miR-3960,
hsa-miR-411-3p, hsa-miR-411-5p, hsa-miR-4257, hsa-miR-4271, hsa-miR-4286, hsa-miR-4435, hsa-miR-4436b-3p, hsa-miR-4438, hsa-miR-4453, hsa-miR-4467, hsa-miR-4488, hsa-miR-4514, hsa-miR-4524a-3p, hsa-miR-4524b-3p, hsa-miR-4538, hsa-miR-4632-5p, hsa-miR-4688, hsa-miR-4692, hsa-miR-4697-5p, hsa-miR-4701-5p, hsa-miR-4707-3p, hsa-miR-4714-3p, hsa-miR-4716-5p, hsa-miR-4724-5p, hsa-miR-4725-3p,
hsa-miR-4731-5p, hsa-miR-4742-3p, hsa-miR-4746-3p, hsa-miR-4747-5p, hsa-miR-4755-3p, hsa-miR-4761-5p, hsa-miR-4768-5p, hsa-miR-4778-3p, hsa-miR-4781-3p, hsa-miR-484, hsa-miR-4999-5p, hsa-miR-5003-5p, hsa-miR-512-3p, hsa-miR-513b-3p, hsa-miR-515-5p, hsa-miR-5196-5p, hsa-miR-519d-3p, hsa-miR-519d-5p, hsa-miR-519e-5p, hsa-miR-520a-3p, hsa-miR-520b-3p, hsa-miR-520c-3p, hsa-miR-520d-3p, hsa-miR-520e-3p, hsa-miR-520g-3p,
hsa-miR-520h, hsa-miR-526b-3p, hsa-miR-541-3p, hsa-miR-548au-3p, hsa-miR-548s, hsa-miR-5571-5p, hsa-miR-5589-5p, hsa-miR-5695, hsa-miR-588, hsa-miR-6079, hsa-miR-6128, hsa-miR-629-3p, hsa-miR-6516-3p, hsa-miR-654-5p, hsa-miR-658, hsa-miR-671-5p, hsa-miR-6735-5p, hsa-miR-6753-5p, hsa-miR-6757-3p, hsa-miR-6778-3p, hsa-miR-6780b-5p, hsa-miR-6786-5p, hsa-miR-6795-3p, hsa-miR-6805-5p, hsa-miR-6807-5p,
hsa-miR-6816-5p, hsa-miR-6817-3p, hsa-miR-6823-5p, hsa-miR-6826-3p, hsa-miR-6828-5p, hsa-miR-6832-5p, hsa-miR-6833-3p, hsa-miR-6843-3p, hsa-miR-6845-3p, hsa-miR-6847-5p, hsa-miR-6848-3p, hsa-miR-6853-5p, hsa-miR-6873-3p, hsa-miR-6875-3p, hsa-miR-6879-5p, hsa-miR-6880-5p, hsa-miR-7-5p, hsa-miR-7107-5p, hsa-miR-7110-3p, hsa-miR-7151-3p, hsa-miR-760, hsa-miR-7843-5p, hsa-miR-8052, hsa-miR-8072, hsa-miR-8485,
hsa-miR-875-3p, hsa-miR-922, hsa-miR-92a-3p, hsa-miR-93-3p, hsa-miR-93-5p, hsa-miR-935, hsa-miR-941, hsa-miR-942-5p, hsa-miR-99a-5p
